Transcription factor: ZNF250 (zinc finger protein 250)
Species: Homo sapiens
Database: ChEA3, GTEx co-expression library
Content: the 300 genes whose expression follows the factor's most closely across GTEx samples

Co-expressed genes (300):
ZNF767P, PLA2G4B, BICRAL, E4F1, ZNF133, HINFP, ARID1B, PRR12, ZNF34, C1orf35, NVL, PCIF1, CNOT2, ZNF418, DVL2, RAD51-AS1, KANSL1, ING4, USP21, JMJD7, PAPOLG, EPC1, FBXO42, KMT2A, PMS2P3,
KDM4C, GPATCH1, CROCCP3, MED17, LINC01772, ZNF493, MUTYH, TRMT9B, ZNF786, PUM2, MAML1, ZNF182, ZNF862, ZNF211, ZNF776, PHF2, KMT2E, ANKZF1, MAML3, SKI, WDR33, HECTD4, SDHAP1, NRF1, USP20,
ZNF439, AHDC1, ZNF793, NYNRIN, MTERF4, NAB2, SETD5, PPT2, BRAF, FOXJ2, PLEKHG5, PLEKHD1, LRCH1, NAB1, GOLGA8A, ZNF630, PLCG1, SRGAP2B, RBM10, WAC, PNISR, ARVCF, ATG16L1, TRMT10B, LINC02210,
TRMT44, ZNF284, CREBBP, UNK, NSD3, REV1, ZNF248, EMSY, EZH1, LRSAM1, ZNF785, DDX31, USP49, WBP1, SPEN, NCOA6, CHD8, LUC7L3, PRANCR, HDAC5, ZNF7, BICRA, ESYT3, ZNF549, CNOT3,
KIAA1614, ZNF790-AS1, ZNF551, THUMPD2, TNFRSF25, TRIM52, PRPF39, NFRKB, MAU2, LDB1, KMT5B, DOP1A, ZNF337, ZNF732, POGZ, ILKAP, ZNF14, KRABD5, ZNF335, SLC26A5, ZNF506, LINC01089, EXPH5, ZNF446, MSANTD2,
SUN1, SRGAP2C, ZNF662, PDE6C, PLCH2, CALCOCO1, PRKCZ-AS1, RPL32P3, PARP16, PATJ, SNRNP70, TPRA1, CCNI, MTCL2, PRR14, MORN1, IP6K2, HERC3, WSCD2, LINC01948, ZFAND2B, SLC24A5, STRCP1, PLA2R1, CROCC,
RIC3, VANGL2, WDR59, DCAF17, AKT2, ZNF251, OSBPL2, CHD6, LRIG2, ING5, UBTF, CLK4, DIDO1, TCHP, ZSCAN22, RBFOX2, MORC3, SSH3, ACP7, TLE2, CERS5, ZNF282, BPTF, TAS2R5, GATAD2B,
RALGAPA1, UCKL1, TULP3, BRICD5, CAPN10-DT, PAXIP1, RPRD2, ZNF519, TFAP2E, ATAD2B, UNKL, FAT2, MRNIP, ZNF517, RSBN1, TTC39B, CDON, ZNF528, RUSC1, ZNF157, SMG1, ATN1, RBFADN, INTS11, ZNF500,
ZNF140, CCN6, ZNF346, VPS36, PRR3, LINC00115, RXRB, DNAJC15, PKD1, UBAP1L, FAM13A-AS1, SYNE1, CDKN1B, SRRM1, KLF3-AS1, ZBTB4, MECP2, HCN3, ZNF273, INO80D, RAD52, EPM2AIP1, CABIN1, ZNF286B, PARD6G,
PURB, MRI1, TIAM1, TSC1, EN2, ZNF514, CENPT, TUBD1, COL13A1, ZNF445, ZNF615, ZFP14, LINC00304, LINC02102, MAB21L1, SKOR1, ZFP62, CRTAM, PWWP2A, KDM5C, CARMIL3, ERCC6, CEP95, TBC1D20, ZNF343,
SAFB, SFI1, TRIM62, SHF, GTF3C5, ZNF875, FRMPD3, PI4KB, ABCC10, BARHL2, SFXN3, ZNF606, HSD17B1, SLC35F4, POMP, CNPY1, ULK3, MED23, ATF7, CDK13, TBC1D17, RCE1, ZBED8, NRN1L, TRIM3,
DDX56, MTCH2, ZNF134, PAN3, PRDM10, PEF1, BCLAF3, GABRA6, UNCX, RCAN3, CXXC1, WFIKKN1, SLC22A20P, MTCL1, XKR7, KCNC3, KLHL18, ZBED5, YTHDC1, ZCCHC8, LENG8-AS1, RASA2, ARHGEF10L, MAX, PLXNA3
